Lipoprotein lipase (LPL)
Therapeutic Target Database, successful target

Gene: LPL
Synonyms: LIPD
Class: Carboxylic ester hydrolase
EC number: EC 3.1.1.34
Function: Catalyzes the hydrolysis of triglycerides from circulating chylomicrons and very low density lipoproteins (VLDL), and thereby plays an important role in lipid clearance from the blood stream, lipid utilization and storage. Mediates margination of triglyceride-rich lipoprotein particles in capillaries. Recruited to its site of action on the luminal surface of vascular endothelium by binding to GPIHBP1 and cell surface heparan sulfate proteoglycans. Key enzyme in triglyceride metabolism.

Drugs by highest clinical status
Approved: Gemfibrozil (activator); Clofibrate (activator)
Phase 3: AMT-011 (modulator)
Phase 2: Ibrolipim (modulator)
Investigative: WS-070117 (modulator)
